CaM-kinase IV kinase (CAMKK1)
Therapeutic Target Database, literature-reported target

Gene: CAMKK1
Synonyms: Calcium/calmodulin-dependent protein kinase kinase alpha; Calcium/calmodulin-dependent protein kinase kinase 1; CaMKK alpha; CaMKK 1; CaM-kinase kinase alpha; CaM-kinase kinase 1; CaM-KK alpha; CaM-KK 1; CAMKKA
Class: Kinase
EC number: EC 2.7.11.17
Function: Calcium/calmodulin-dependent protein kinase that belongs to a proposed calcium-triggered signaling cascade involved in a number of cellular processes. Phosphorylates CAMK1, CAMK1D, CAMK1G and CAMK4. Involved in regulating cell apoptosis. Promotes cell survival by phosphorylating AKT1/PKB that inhibits pro-apoptotic BAD/Bcl2-antagonist of cell death.

Drugs by highest clinical status
Investigative: STO609 (inhibitor)
